TTC39C
Homo sapiens, miEAA, miRTarBase mature

microRNAs (47):
- hsa-miR-1252-3p
- hsa-miR-1285-3p
- hsa-miR-140-3p
- hsa-miR-1827
- hsa-miR-1910-3p
- hsa-miR-196a-3p
- hsa-miR-2467-3p
- hsa-miR-3187-5p
- hsa-miR-3612
- hsa-miR-3622b-5p
- hsa-miR-3646
- hsa-miR-3664-5p
- hsa-miR-3672
- hsa-miR-3689d
- hsa-miR-377-5p
- hsa-miR-4252
- hsa-miR-4253
- hsa-miR-4257
- hsa-miR-4464
- hsa-miR-4522
- hsa-miR-455-3p
- hsa-miR-4655-5p
- hsa-miR-4695-5p
- hsa-miR-4698
- hsa-miR-4748
- hsa-miR-4797-5p
- hsa-miR-4802-5p
- hsa-miR-497-3p
- hsa-miR-5189-5p
- hsa-miR-5586-3p
- hsa-miR-607
- hsa-miR-6086
- hsa-miR-612
- hsa-miR-6499-3p
- hsa-miR-650
- hsa-miR-6511a-5p
- hsa-miR-6516-5p
- hsa-miR-665
- hsa-miR-6807-5p
- hsa-miR-6840-3p
- hsa-miR-6851-5p
- hsa-miR-6860
- hsa-miR-6862-5p
- hsa-miR-6864-3p
- hsa-miR-759
- hsa-miR-8063
- hsa-miR-873-3p
